Organism: Mus musculus
Source: MSigDB 2026.2.Mm, GO biological process

Members (15):
- Adam9 (ADAM metallopeptidase domain 9)
- Aph1a (aph1 homolog A, gamma secretase subunit)
- Aph1b (aph1 homolog B, gamma secretase subunit)
- Mbtps1 (membrane-bound transcription factor peptidase, site 1)
- Mbtps2 (membrane-bound transcription factor peptidase, site 2)
- Mmp7 (matrix metallopeptidase 7)
- Ncstn (nicastrin)
- Psen1 (presenilin 1)
- Psen2 (presenilin 2)
- Psenen (presenilin enhancer gamma secretase subunit)
- Rhbdd1 (rhomboid domain containing 1)
- Sppl2a (signal peptide peptidase like 2A)
- Sppl2b (signal peptide peptidase like 2B)
- Sppl2c (signal peptide peptidase 2C)
- Tgfb1 (transforming growth factor, beta 1)

Gene list: GOBP_MEMBRANE_PROTEIN_INTRACELLULAR_DOMAIN_PROTEOLYSIS
membrane protein intracellular domain proteolysis
Exact source: GO:0031293
